Relations of Homo sapiens ADGRF5 in MSigDB transcription factor motif sets, through Pathway Commons

ADGRF5 has its expression controlled by GATA1; SOX9.